GO term: regulation of opioid receptor signaling pathway
Species: Rattus norvegicus
Database: Gene Ontology annotations
Description: Any process that modulates the frequency, rate or extent of opioid receptor signaling pathway.
Identifier: GO:2000474
Synonyms: regulation of opioid receptor signalling pathway
Parent terms: is a regulation of G protein-coupled receptor signaling pathway
Regulates: regulates G protein-coupled opioid receptor signaling pathway
Child terms with annotated genes: regulation of adenylate cyclase-inhibiting opioid receptor signaling pathway (1); negative regulation of opioid receptor signaling pathway (1); positive regulation of opioid receptor signaling pathway (2)
Aspect: biological process
Evidence codes: IDA direct assay; IEA electronic annotation; ISO sequence orthology; ISS sequence or structural similarity

Genes annotated directly (2):
- Ppp1r9b (protein phosphatase 1, regulatory subunit 9B): involved in, ISS; IEA; ISO
- Syp (synaptophysin): involved in, IDA PMID:17005904

Further genes annotated to more specific terms (2):
- Itgb3 (integrin subunit beta 3)
- Arrb2 (arrestin, beta 2)
